# queuosine nucleosidase activity

Organism: Macaca mulatta
Source: Gene Ontology annotations
Aspect: molecular function
Evidence codes: IEA electronic annotation

Catalysis of the reaction: queuosine 5'-phosphate + H2O = queuine + D-ribose 5-phosphate.

Genes annotated directly (1):
- QNG1 (Q-nucleotide N-glycosylase 1): enables, IEA

Identifier: GO:0106432
Synonyms: queuosine nucleoside glycosylase; tRNA queuosine nucleoside glycosylase
Parent terms: is a purine nucleosidase activity
